SP1 (Sp1 transcription factor)
Homo sapiens, ChEA3 tissue library, urinary

Content: genes co-expressed with the factor in samples of this tissue

Co-expressed genes (300):
LCOR, NF1, ARID2, SPG11, ATF7IP, LATS1, AKAP11, RREB1, ARID1B, ARHGAP32, RNF169, AGO4, HECA, KMT2D, KMT2C, ZFP62, CILK1, RFX7, CTNND1, EP300, DDI2, LNPEP, ADNP, ARFGEF3, RBM12B,
SOS1, IKZF2, SAMD12, BICRAL, NCOA2, ZNF507, ZNF107, USF3, NDUFS5P1, RBAK, VPS13D, DICER1, TET3, TET2, TNKS, FAT1, TRERF1, SCAF11, TC2N, STON2, PUM2, BRWD3, NUFIP2, PURB, ZNF75BP,
SERINC5, MKLN1, UBN2, RP11-507K12.1, USP34, ZSCAN29, RP11-354B3.1, CNOT1, SMG1, ZMYM2, NSD1, ZNF292, AFF4, ZBTB44, ZBED6, NFAT5, CHD9, LONP2, FBXL4, KDM3B, RP11-420A21.1, PHF8, ZKSCAN1, MAP3K5, ZC3H11A,
RALGAPB, RP11-332O19.2, TNKS2, BPTF, SLK, VPS13C, BRAF, CDK12, PPARGC1B, NCOA3, PTPN13, ZNF561, TMPRSS4, ELK4, USP31, CDC42EP3P1, RP1-37M3.8, NPEPPS, BLTP1, ASH1L, QSER1, ARFGEF1, GTF2I, OMG, VCPIP1,
ARAP2, SLC14A1, ZNF91, SGPL1, DGKH, MAST4, PBX1, TNRC6B, ANKRD50, UBE4A, CDK13, ZNF592, RBL2, ATP8B1, KAT6A, SYNRG, RELCH, ZNF160, TRAK1, CTB-78O21.1, UBR2, RP5-1049G16.4, PPFIBP2, ZNF700, NIPBL,
SLC68A2P, TRRAP, FRY, RP1-95L4.2, MGA, TBX3, NHLRC2, PRR14L, PAN3, RPRD2, ZNF652, SCAF8, ZXDC, REL, CRIPTOP5, ZNF655, TRIM38, JMY, DIDO1, DDX18P5, BNIP3P26, ZNF41, RP11-255H23.2, SDR42E1, MAML3,
SLX4IP, RC3H1, ASXL2, ZNF33A, RNF213, RP1-315G1.1, RP11-393I2.2, SPDYE16, RP11-274B21.1, FER1L4, LNX2, GDAP2, BRWD1P3, BAZ2A, TOGARAM1, TANC2, ZNF81, BTBD7, OXR1, ZFC3H1, PGAP1, FAM20B, ZNF808, AC007000.10, BNIP3P8,
ZNF440, MRTFB, TYRO3P, BNIP3P42, ZNF33B, CLOCK, OGT, ZNF800, LPP, ANKHD1, PSMD10P1, HUWE1, VWA8, UGT1A13P, ADAM10, GAREM1, FAM117B, DENND4A, NT5C2, ERCC6, EP400, MON2, SORL1, RP11-351O1.3, FEM1B,
OGA, RPS12P26, RP11-386M24.5, FRG1KP, KHNYN, BNIP3P39, RP11-32A1.2, BTBD16, MARK3P1, COX5BP3, CTD-2024I7.1, ADAD1P2, ZDHHC20, TMC7, DDX3P1, HECTD1, RP11-22B10.3, ATP7A, ZNF528, BIRC6, RP11-631M21.7, MCTP2, AP1G1, INPP4B, PPIP5K1,
SLC38A2, TSHZ2, PURA, KARS1P1, ALMS1, EHF, PDS5A, INO80D, COX6CP18, LRBA, MAP3K2, CCSER1, NRBF2P5, RAB11FIP1P1, GPD2, ACP6, RPL37P1, SRRM2, PSME4, RP11-556O9.4, ZNF460, HELZ, WDR74, TMEM154, RP11-162G10.1,
AC006461.2, YLPM1, SMAD3, ST3GAL5, ETV6, GNPTAB, ATP11B, ZNF106, LMTK2, UBXN2B, NCOA6, MCC, ARFGEF2, ZNF552, NIPAL2, FRYL, SCGB2B3P, DENND4C, PCF11, RP11-8L18.3, RAPGEFL1, MLH3, CEP192, CMYA5, POU2F1,
DDX18P1, RP11-180P8.4, ZNF66, MSI2, SETD2, BTF3L4P1, CTD-2381F24.1, DIP2B, SLC24A1, DUOXA1, CENPUP2, VPS13B, RC3H2, AHR, PTBP3, FARP2, SIDT1, ANKMY1, RP11-56B16.1, ZNF836, KANSL1, ZNF217, EIF4G2, DENND11, ZNF551
